Organism: Mus musculus
Source: MSigDB 2026.2.Mm, GO biological process

Members (9):
Nr1h4, Cln3, Oaz1, Hnf4a, Atp2b4, Gls, Ppm1k, Bckdk, Atcay

Set: GOBP_REGULATION_OF_AMINO_ACID_METABOLIC_PROCESS
regulation of amino acid metabolic process
Exact source: GO:0006521
